Relations of Homo sapiens CCR7 in MSigDB transcription factor motif sets, through Pathway Commons

CCR7 has its expression controlled by GABPA; GABPB2; GFI1; IRF1; JUN; LEF1; MAZ; SPI1.